Organism: Homo sapiens
Source: Rat Genome Database disease ontology annotations
Evidence codes: IAGP association of genotype and phenotype

Genes annotated directly (2):
- LRSAM1 (leucine rich repeat and sterile alpha motif containing 1): IAGP from ClinVar PMID:25741868
- LZTR1 (leucine zipper like post translational regulator 1): IAGP from ClinVar; IAGP from OMIM; IAGP from ClinVar PMID:16199547; 12 more

Disease: schwannomatosis 2
A schwannomatosis that has material basis in germline heterozygous mutation in the LZTR1 gene on chromosome 22q11.2.
Identifier: DOID:0070481
Synonyms: LZTR1-related schwannomatosis; SWN2
Parent terms: is a schwannomatosis
